Organism: Homo sapiens
Source: DisGeNET, all sources
Class: Neoplastic Process

Score below 0.1, mostly text-mined (17):
TNFRSF8, ALK, SOAT1, STAT3, IL13, TP53, HLA-A, HLA-DRB1, IFNG, JAK1, JUNB, MYC, PDCD1, PRTN3, SMUG1, CD274, RBM45

Disease: Breast implant-associated anaplastic large cell lymphoma
UMLS: C4528210
